Organism: Homo sapiens
Source: ChEA3 tissue library, endocrine glands
Content: genes co-expressed with the factor in samples of this tissue

Co-expressed genes (300):
HMGN1P14 LMOD3 GPR35 MOGAT3 RP11-680E19.1 ARID5B UBTFL11 PLD5 HNF4A KLRK1 LYPD4 SLC25A48 STK31 EEF1A1P31 RP11-43P5.1 DNAJB5P1 B3GAT2 AC104389.2 DDX4 ESRRB HTATSF1P1 RBFOX3 CYP2C19 CELF4 FZD7
TNFSF13B DAW1 DPPA3 SPATA4 RP11-111M22.2 AC000367.1 PRRG3 RP11-462B18.1 SLC2A4 CNKSR2 RASGEF1B RP11-113I24.1 DLX6 ST8SIA1 DIS3L TCL1B GPR85 MARCHF6 FGF23 PCDHGA10 GFOD1 GMFB RP11-324H7.1 AC073055.2 HS3ST3B1
SEPTIN12 NCALD KCNJ15 MYADML RP1-34L19.1 SINHCAFP3 APOOL MYOG HEPACAM RNF168 WIPF3 SCGB2A2 KNL1 EMX2 PDGFA SLC3A1 GBP1P1 RNF122 AC008686.1 RPL23AP15 PDCD4 TEX11 ARHGEF26 KCNJ2 RP3-499B10.3
NOG KAT7 BMPR1B RPL12P13 RPGRIP1 ZBTB8A HIF3A KCNH6 ZNF688 MAST4 BUB1 BACH2 ITPRIPL1 SCYL3 VRK3 BUB3P1 DNAH3 MAFF CDH19 CHMP4B BUB1B EFNA5 ARHGAP42P5 CFAP251 LPAR4
FGF8 MAEL BTN3A2 RP11-312J18.5 AC006509.7 PHACTR1 UBE2N CACNA1A NOX4 PLAG1 AC005086.2 LRRC4C SCN11A RP11-694O4.1 LIPH PAX5 ZNF302 GDPGP1 LAMB4 ZNG1E MIXL1 IL1RAPL1 PRR16 RPS6KA6 RPSAP48
RHEBL1 MTND4P6 SENP7 CHST5 GPR83 MSX1 USP8 ZIC1 ZNF345 BTBD7P1 KHDC3L PLEKHA3 ADAMTS4 EYA1 KCNMB1 TCL1A GRIN2A FAM124A IL10 TPM4P1 ZNF26 MTHFD2P1 AL353898.1 GRM3 TUBB8
NHSL1 RP11-257K9.8 LYRM1 TFAP2C SPIB RP13-93L13.2 RP11-38O23.4 TTC17 ZNF490 PTGIR MARCKSL1P2 LIN52 SRGAP1 H2AC1 RBM22P2 CLDN11 ATAD3C IL12B GRIN3B SENP2 SUSD5 AURKB AIPL1 RPS6P21 TTPAL
LPIN3 RAB12 RBM20 LPAR3 RHOXF2B RP11-484L7.1 RP11-290O12.1 RPS6KL1 PRAME TBX6 TUBA5P PPM1N ZNG1C RBM8B HS3ST1 CPAP KLLN LUZP4 VENTX GJD2 ADRB1 GPM6B SP110 RP13-492C18.2 BPNT1
DNAH12 IL5RA AK9 CCR6 USP9YP3 LLNLF-187D8.1 OTC PKP2 RP11-473P24.2 C10orf67 SYCP3 RP11-44M6.3 TRIM13 CD300E RRN3P3 SRGAP2B VSX2 KCNJ3 CCDC28A-AS1 AFMID ZNF395 RP11-29O13.1 PABIR3 CACNG2 SFI1
CLN8 VAV1 RPS4XP9 GPM6A DPP6 H4C15 CEP41 SPATA22 NTNG1 AC091493.1 NR6A1 RIT1 MACC1 MLLT3 RAD54L2 ONECUT3 TADA2A RPS24P13 CNDP1 ZNF578 DDX50P2 THRB RP11-617J18.1 SOHLH2 TTC39C
DNAJC5G ACTG1P19 C3orf70 CD47 SLITRK2 CYLC2 NMD3 RP11-266L9.1 CXorf58 HOMEZ BNIP3P28 CEP43 MGAT4EP RP11-349N19.2 RPL6P25 UBTFL9 FHP1 TPH1 AL360294.1 PPM1K ANKRD1 SMIM31 DNAJC28 RP11-354K4.1 NEURL1
RP13-580B18.2 CARMIL1 RP11-138H8.4 HSPD1P11 PAX3 RPS3AP1 RP11-123M21.2 RP11-366M4.17 RP11-467L19.8 OR13C3 OR8B6P RPL12P34 SPO11 RP11-560B16.5 GARIN1B RP11-1072N2.2 PCDHB17P RPS24P17 GABARAPL3 OR3A1 SLC8A3 GNMT HERC2P7 TAT LCMT2

Transcription factor: CPEB1 (cytoplasmic polyadenylation element binding protein 1)
